GO term: UDP-D-xylose:beta-D-glucoside alpha-1,3-D-xylosyltransferase activity
Species: Mus musculus
Database: Gene Ontology annotations
Description: Catalyzes the reaction: UDP-alpha-D-xylose + [protein with EGF-like domain]-3-O-(beta-D-glucosyl)-L-serine = UDP + [protein with EGF-like domain]-3-O-(alpha-D-xylosyl-(1->3)-beta-D-glucosyl)-L-serine.
Identifier: GO:0140563
Parent terms: is a UDP-xylosyltransferase activity
Aspect: molecular function
Evidence codes: IEA electronic annotation; ISO sequence orthology

Genes annotated directly (2):
- Gxylt1 (glucoside xylosyltransferase 1): enables, IEA; ISO
- Gxylt2 (glucoside xylosyltransferase 2): enables, IEA
